GO term: myosin complex
Species: Gallus gallus
Database: Gene Ontology annotations
Description: A protein complex, formed of one or more myosin heavy chains plus associated light chains and other proteins, that functions as a molecular motor; uses the energy of ATP hydrolysis to move actin filaments or to move vesicles or other cargo on fixed actin filaments; has magnesium-ATPase activity and binds actin. Myosin classes are distinguished based on sequence features of the motor, or head, domain, but also have distinct tail regions that are believed to bind specific cargoes.
Identifier: GO:0016459
Parent terms: is a protein-containing complex; part of actin cytoskeleton
Child terms with annotated genes: myosin II complex (23)
Aspect: cellular component
Evidence codes: IBA biological aspect of ancestor; IEA electronic annotation; IPI physical interaction

Genes annotated directly (4):
- MYH11 (myosin, heavy chain 11, smooth muscle): part of, IPI PMID:11287639; IEA
- MYL6 (myosin, light chain 6, alkali, smooth muscle and non-muscle): part of, IPI PMID:11287639
- MYLPF (myosin light chain, phosphorylatable, fast skeletal muscle): part of, IPI PMID:11287639
- MYO16 (myosin XVI): part of, IEA; IBA

Genes annotated directly: part of, IEA (42):
- A0A8V0YDQ8
- A0A8V0YLL0
- A0A8V0Z2K3
- A0A8V1AK17
- A0A8V1APT6
- CCDC102A (coiled-coil domain containing 102A)
- CGN (cingulin)
- CGNL1 (cingulin like 1)
- LOC121108491 (unconventional myosin-Vb-like)
- MYH10 (myosin, heavy chain 10, non-muscle)
- MYH15 (myosin, heavy chain 15)
- MYH1B (myosin, heavy chain 1B, skeletal muscle (similar to human myosin, heavy chain 1, skeletal muscle, adult))
- MYH1C (myosin, heavy chain 1C, skeletal muscle (similar to human myosin, heavy chain 1, skeletal muscle, adult))
- MYH1F (myosin, heavy chain 1F, skeletal muscle (similar to human myosin, heavy chain 1, skeletal muscle, adult))
- MYH7 (myosin, heavy chain 7, cardiac muscle, beta)
- MYH7B (myosin, heavy chain 7B, cardiac muscle, beta)
- MYH9 (myosin, heavy chain 9, non-muscle)
- MYO10 (myosin X)
- MYO10L (myosin-X-like)
- MYO19 (myosin XIX)
- MYO1A (myosin IA)
- MYO1B (myosin IB)
- MYO1C (myosin IC)
- MYO1D (myosin ID)
- MYO1E (myosin IE)
- MYO1F (myosin IF)
- MYO1G (myosin IG)
- MYO1H (myosin IH)
- MYO3A (myosin IIIA)
- MYO3AL (myosin IIIA-like)
- MYO3B (myosin IIIB)
- MYO5A (myosin VA)
- MYO5B (myosin VB)
- MYO5C (myosin VC)
- MYO6 (myosin VI)
- MYO7A (myosin VIIA)
- MYO7B (myosin VIIB)
- MYO7L2 (myosin-7-like 2)
- MYO9A (myosin IXA)
- MYO9B (myosin IXB)
- P13538
- P29616

Further genes annotated to more specific terms (10):
- MYL1 (myosin, light chain 1, alkali; skeletal, fast)
- CETN3 (centrin 3)
- CALML3 (calmodulin like 3)
- MYL4 (myosin, light chain 4, alkali; atrial, embryonic)
- MYL12B (myosin light chain 12B)
- MYL9 (myosin, light chain 9, regulatory)
- CALML4 (calmodulin like 4)
- MYL12A (myosin, light chain 12A, regulatory, non-sarcomeric)
- MYL3 (myosin, light chain 3, alkali; ventricular, skeletal, slow)
- CALM2 (calmodulin 2)
